definitive hemopoiesis (GO:0060216)
Homo sapiens, miEAA, GO Annotations indirect mature

microRNAs (170):
hsa-miR-548aq-3p, hsa-miR-548ax, hsa-miR-670-3p, hsa-miR-6507-5p, hsa-miR-2355-5p, hsa-miR-375-3p, hsa-miR-548ao-5p, hsa-miR-3160-3p, hsa-miR-671-5p, hsa-miR-15b-5p, hsa-miR-330-3p, hsa-miR-921, hsa-miR-190a-3p, hsa-miR-7157-5p, hsa-miR-19b-3p, hsa-miR-6769b-3p, hsa-miR-1248, hsa-miR-382-3p, hsa-miR-15a-5p, hsa-miR-6780a-3p, hsa-miR-218-5p, hsa-miR-1255a, hsa-miR-369-5p, hsa-miR-1915-3p, hsa-miR-558,
hsa-miR-7-2-3p, hsa-let-7a-5p, hsa-miR-136-3p, hsa-miR-7162-5p, hsa-miR-6873-3p, hsa-miR-5585-5p, hsa-miR-513a-5p, hsa-miR-4310, hsa-miR-5011-5p, hsa-miR-4500, hsa-miR-196b-5p, hsa-miR-4747-3p, hsa-miR-3183, hsa-miR-195-5p, hsa-miR-202-3p, hsa-miR-590-3p, hsa-miR-5689, hsa-miR-7110-3p, hsa-miR-16-5p, hsa-miR-6817-3p, hsa-miR-5001-3p, hsa-miR-128-3p, hsa-miR-1260b, hsa-miR-4638-3p, hsa-miR-520d-5p,
hsa-miR-573, hsa-let-7i-5p, hsa-miR-4781-5p, hsa-miR-374b-5p, hsa-miR-6778-3p, hsa-miR-4762-5p, hsa-miR-4717-3p, hsa-miR-103a-3p, hsa-miR-1277-5p, hsa-miR-6764-5p, hsa-miR-6749-3p, hsa-miR-26b-5p, hsa-miR-7113-3p, hsa-miR-3681-3p, hsa-let-7b-5p, hsa-miR-3690, hsa-miR-766-5p, hsa-miR-186-5p, hsa-let-7f-5p, hsa-miR-4433b-5p, hsa-miR-6756-3p, hsa-miR-6793-3p, hsa-miR-124-3p, hsa-miR-615-3p, hsa-miR-142-3p,
hsa-miR-145-3p, hsa-miR-3529-3p, hsa-miR-181c-5p, hsa-miR-3174, hsa-miR-548ah-3p, hsa-miR-548j-3p, hsa-miR-7847-3p, hsa-miR-6840-3p, hsa-miR-548e-5p, hsa-miR-369-3p, hsa-miR-3674, hsa-miR-374a-5p, hsa-miR-21-5p, hsa-miR-4691-5p, hsa-miR-1295a, hsa-miR-181b-5p, hsa-miR-874-5p, hsa-miR-548x-3p, hsa-miR-765, hsa-miR-7154-3p, hsa-miR-6838-5p, hsa-miR-5692c, hsa-miR-193b-3p, hsa-miR-942-3p, hsa-miR-424-5p,
hsa-miR-3163, hsa-miR-4646-3p, hsa-miR-7-1-3p, hsa-miR-516b-3p, hsa-miR-6881-3p, hsa-miR-5004-5p, hsa-miR-4778-5p, hsa-miR-6073, hsa-miR-6715a-3p, hsa-miR-6849-5p, hsa-miR-6744-5p, hsa-miR-656-3p, hsa-miR-6894-5p, hsa-miR-1255b-5p, hsa-miR-3655, hsa-miR-4704-3p, hsa-miR-421, hsa-miR-98-5p, hsa-miR-7111-3p, hsa-miR-4753-3p, hsa-miR-10b-5p, hsa-let-7c-5p, hsa-miR-144-3p, hsa-miR-126-3p, hsa-miR-3065-5p,
hsa-miR-877-3p, hsa-miR-181a-5p, hsa-miR-4458, hsa-miR-216a-3p, hsa-miR-524-5p, hsa-miR-4726-3p, hsa-miR-5699-5p, hsa-miR-6792-3p, hsa-miR-6752-3p, hsa-miR-541-5p, hsa-miR-18a-5p, hsa-miR-3616-5p, hsa-miR-484, hsa-miR-6791-3p, hsa-miR-548ae-3p, hsa-miR-181d-5p, hsa-miR-5704, hsa-miR-5589-3p, hsa-miR-6829-3p, hsa-miR-107, hsa-miR-6836-3p, hsa-miR-410-3p, hsa-miR-1238-3p, hsa-let-7g-5p, hsa-miR-548aj-3p,
hsa-let-7d-5p, hsa-let-7e-5p, hsa-miR-33a-3p, hsa-miR-5692b, hsa-miR-4723-3p, hsa-miR-4487, hsa-miR-6504-3p, hsa-miR-548am-3p, hsa-miR-3681-5p, hsa-miR-6080, hsa-miR-497-5p, hsa-miR-27a-3p, hsa-miR-130b-5p, hsa-miR-92a-3p, hsa-miR-582-5p, hsa-miR-516a-3p, hsa-miR-196a-5p, hsa-miR-27b-3p, hsa-miR-335-5p, hsa-miR-101-3p
